Organism: Homo sapiens
Source: KEA3, GTEx.coexp library
Content: genes co-expressed with the kinase across GTEx samples

Co-expressed genes (300):
ABCB7, ABCE1, ABCF2, ABRAXAS2, ADSL, AFG3L2, AIMP1, AIMP2, ALG10, ALG10B, ALG11, ALKBH1, ALKBH8, ANAPC1, ANAPC10, AP4E1, APOOL, ASNSD1, ATF1, BCL2L13, BMS1, BOLA2, BRF2, BTBD1, BYSL,
C5orf22, CCDC43, CCT6A, CDC5L, CDKAL1, CDV3, CEBPZ, CENPL, CEP20, CHAC2, CHCHD3, CNOT4, CNOT7, COA7, COPS2, COPS3, COX10, CPSF2, CSNK2A1, CUL2, CUL4A, CUL5, DCUN1D5, DDX19A, DNAJC24,
DNTTIP2, DPH5, DPH6, E2F6, ECPAS, EIF2B3, EIF2S1, EIF3A, EIF3C, EIF3CL, EIF3J, EMG1, ERCC8, EXOC8, FAM185A, FASTKD2, FASTKD5, FYTTD1, GAPDH, GBE1, GEMIN2, GEMIN5, GFM1, GNL3L, GNPAT,
GPATCH4, GPN3, GRSF1, GTPBP4, GTPBP8, GUF1, HAT1, HAUS2, HCCS, HGH1, HMGN3-AS1, INTS12, INTS13, IPO7, KARS1, KBTBD4, KLHL27, KPNA1, KPNA3, KPNA4, KRR1, L2HGDH, LACTB, LLPH, LRPPRC,
LSM12, MAK16, MARS2, MCPH1, MED1, MED20, MED6, MEMO1, METTL15, METTL2A, MIMS1, MIOS, MIX23, MMADHC, MNAT1, MRM2, MRPL1, MRPL15, MRPL3, MRPL37, MRPL39, MRPL44, MRPL46, MRPL58, MRPL9,
MRPS10, MRPS16, MRPS18A, MRPS18C, MRPS22, MRPS30, MRPS31, MRPS35, MSH3, MTDH, MTERF3, MTREX, MTRF1L, MYPN, NAA15, NAA30, NAA50, NAF1, NARS2, NEDD4, NEU3, NIFK, NLN, NOC3L, NOL10,
NOL11, NOP14, NOP16, NOP9, NSMCE2, NT5C3A, NUDT19, NUDT4B, NUFIP1, NUP37, OGFOD1, OSBPL11, OTUD6B, P4HA1, PARG, PARS2, PARVB, PCGF6, PDAP1, PDCD2L, PET117, PGBD4, PHTF2, PITPNA-AS1, PLAA,
PNO1, POLA1, POLR1F, POLR1G, POLR3D, PPP2R5E, PPTC7, PRKAR2A, PRMT3, PRMT5, PROB1, PRPF18, PSMA1, PSMA2, PSMA3, PSMA7, PSMB2, PSMC1, PSMC2, PSMD1, PSMD11, PSMD12, PSMD14, PSMD7, PTCD2,
PUDP, PYROXD1, QRSL1, RAB3GAP2, RAD23B, RALGAPA1P1, RBL1, RBM18, RIOK2, RNASEH1, RPA1, RPAP3, RPF2, RPL23P8, RPUSD2, RPUSD4, RRP15, RSL1D1, SATL1, SCO1, SENP8, SETSIP, SHQ1, SLC25A46, SLC7A6OS,
SLC9A7, SMAP1, SMG1P1, SMG1P5, SMG1P6, SMNDC1, SNORA31B, SPTY2D1, SRFBP1, SRRD, TATDN1, TFB1M, TFB2M, TGS1, THAP1, THTPA, TIGAR, TIMM23B, TIMM8A, TIPRL, TMEM186, TNPO3, TRAPPC2B, TRMT10C, TRMT6,
TRMT61B, TSR1, TTC33, TTF1, TWNK, TYW2, UBE2D3-AS1, UBE3A, UBE3C, UBL7-DT, UBQLN1, UBR3, UBXN2A, URB2, USO1, USP14, USP38, USP39, USP9X, UTP11, UTP15, UTP4, VDAC1, VRK2, VTA1,
VWA8, WDCP, WDR12, WDR3, WDR43, WDR89, YARS2, YME1L1, ZBTB6, ZC3H12C, ZC3HC1, ZCCHC10, ZCCHC4, ZNF383, ZNF41, ZNF485, ZNF619, ZNF770, ZNF778, ZNF79, ZNF805, ZNF84, ZNG1B, ZRANB3, ZSCAN21

Kinase: CSNK2A3 (casein kinase 2 alpha 3)
